Gene set: Arrhythmogenic Right Ventricular Cardiomyopathy_Myocardial tissue_GSE4120
Species: Homo sapiens
Database: Harmonizome dataset GEO Signatures of Differentially Expressed Genes for Diseases
Study: GSE4120
Link: http://www.ncbi.nlm.nih.gov/geo/query/acc.cgi?acc=GSE4120
Set type: disease perturbation
Association: gene-disease associations by differential expression of gene following disease perturbation
Measurement: gene expression by microarray

Increased expression (300):
OSBPL1A PLEKHA1 DNAJB6 TRIP12 ASPH SF3B3 SERGEF HSPH1 DNAJC11 PSMD1 SVIL BLOC1S3 EYA3 PTGES3 EGFR OSTC EPHA6 SNCB TMCC2 TFF1 C12orf57 RORA SCAMP3 CCDC166 POLDIP2
PPP6C SPRYD7 AK2 PHLDB1 LENEP CD8B CEMIP2 GBGT1 FASTKD5 HTR6 BSCL2 UBP1 KBTBD4 PIGS EGLN3 METTL8 ZNF106 MRPL48 ATF7IP CACUL1 ERAL1 CIMIP2A FBXO3 FOXK2 S100A16
PHF3 UBE2J1 EGF UVRAG SPON2 SLC40A1 RNF26 SDHD USP14 SMC5 RAB31 EP400 VDAC2 NICN1 TCP1 PRELID3B DLG3 DHX57 CLTB UQCR11 SRXN1 TAB3 TTI1 RNFT1 TMEM208
ADARB2 KIN MED27 SGK2 VMP1 PRSS12 CLDN15 CCT4 RBMS2 SDHAF1 DDX24 PPP6R3 CLP1 DPCD GOLGA5 MYG1 EPN1 MLLT6 INSL5 TNRC6C ANKRD17 RABL3 TPD52L2 AURKAIP1 EDEM3
NDUFS6 KCNAB3 DNAJC27 GP1BA RWDD4 SUN2 HP1BP3 PDCL3 TYW5 ZMYM1 AS3MT DPF3 TOX4 RRH MCM9 FLNB METAP1 CELSR2 CSTF2 CD300LD RET PHB1 TMEM126A MPP1 MED31
CAPRIN1 AMPD3 UROS CCR4 UQCRQ CRK HACD3 IMP3 CCNE2 ARFGAP1 FCGR1A EVX2 RCOR2 EBAG9 NUP62 TIPRL BCAS2 APOBR TSPAN15 BAP1 SLC25A10 GRWD1 IREB2 CBX4 MRPL45
CDC16 C1orf54 ARRDC1 NRF1 PPP2R5A FANCF OR2C1 SLC35A1 PIGB KRIT1 SEBOX ALG3 FBXO45 REEP3 MEFV WDR5 GLIPR1 MCM4 ARHGAP31 NUP37 NECTIN2 MTAP VAMP3 COPB2 DNTT
TNFSF13B PRAF2 MPRIP TAF1A YWHAB ACTL6A PRF1 ELOF1 KANSL2 RPL6 PPP4R2 IQCC DERL1 NSDHL ASAP1 SRF ZNF672 TNPO1 XPO1 MXD3 MAML1 TSPAN9 MRM3 NDUFB2 ANTXR1
ITFG1 SIGIRR TMEM50B ELAVL1 TNRC6A PRKX CARHSP1 UGT8 HSPA5 U2AF2 GGNBP2 FLAD1 CMIP FSAF1 ACADL SPRED2 GAST CLPTM1 TRA2A NUDT4 EIPR1 DHX16 GNB3 MNAT1 DOCK8
PCTP MYEF2 MSRA DPYSL4 NFYC RAB2B TNKS2 CDYL DEGS1 LSM3 VRK3 NUP88 H1-0 PSME3IP1 CHMP5 RBM12 RNASEH2C EEF1A1 THEMIS2 PHF19 TPI1 RAP1A CASKIN2 HIVEP2 RANGAP1
HLA-DOA FGFR4 GNAI3 TRIL BAG1 TMEM144 AIF1L LHX3 IPO8 HSPB2 SCAND1 TM7SF3 PIK3CA CPNE3 RPN1 MRPS2 GINM1 GPR27 ZDHHC4 PLIN5 DBN1 MIA2 CARTPT PLPBP GPBP1
NSUN4 ARL4A DIAPH1 FAM161A ABCG8 MAP3K2 DES PLCB1 FLOT2 FOLR2 LARP1 UBE2J2 FLT1 HPCAL1 IBTK GP1BB ARHGEF18 DCTN2 ASNSD1 CNBP SLCO6A1 CDKN2C APBB2 AAMP UGT2B17

Decreased expression (300):
NPEPL1, DNAJC4, SNAPIN, IPO4, ENTPD4, FUT8, LEPROT, MIF, SCPEP1, MRPS6, NPR2, TESK1, GRB14, MRPS24, FGF1, CCDC43, PTPRB, BRK1, GART, DEK, CD72, CPSF3, ARPC2, RAB24, HEXIM1,
GCLC, CMBL, TCIRG1, SARS1, SEM1, DUS3L, CD302, TSEN34, PHGDH, EGLN1, NOL3, RNF149, RAB14, SLC52A2, UBE2B, PUF60, SSRP1, RNF128, SMC6, SPAST, OTUD7B, CCT6A, POLRMT, TRIM11, TRAPPC1,
PELI1, CFAP68, CDK11A, ETHE1, GATA1, DDX42, TP53BP1, PCNP, ADAM9, XTBD1, NUDC, CKMT2, LAS1L, PKP4, PIP5K1C, NDUFB7, RNH1, RPL13, SPRED1, SF3B1, GPX1, PRKCSH, BCAR3, SEC22A, ALDH18A1,
CRBN, IER3IP1, FAM76A, SNX4, NT5C3A, NMI, JPT1, CADM1, SCAF8, COG4, SMARCD3, TUSC3, DHRS3, FN3K, ODR4, TUBG1, MED8, SBF2, MOV10, BTD, POMGNT1, TGFBI, NDUFB10, KLHL9, GOLGA2,
DLGAP4, VKORC1, NPRL2, MSH6, RUNX3, CLN5, PBRM1, RNF123, CETN3, NUDT9, CAMK1, TBCA, NANP, ERP29, PRPF31, FLYWCH1, SAP30L, SERPING1, NUP43, C8orf82, FBXO22, SLC19A1, KMT5A, HSPB3, THBD,
NBN, CD34, ARHGEF10, LRRC57, CSE1L, FLNA, MYLK, EEF2KMT, HDIP1, CAVIN4, SLC39A11, FADD, SPECC1, ROBO4, DDX52, CTDSP1, ANO10, RCOR1, SNX9, PITPNA, ORMDL2, KCTD10, TMEM222, AQP8, PIGU,
NAGA, CCNG2, GSK3B, TRMT2A, KANK3, CIBAR1, FRMD8, ARL6IP4, CHMP2A, PLD3, COX5A, GSS, SLC52A3, TRIP10, YME1L1, EXOC7, PPT2, ARID1A, DDT, CCDC88C, RRAS, NID2, NARS1, ADAP2, ZFAND6,
GRHPR, MDH2, RNF19B, XRCC4, SPSB1, MTX1, IKBKE, MPHOSPH9, COL4A5, STX17, PPCS, PITRM1, CTSA, MRPL17, OXCT1, DDX54, LYPD1, EVI5, TIMM50, UBE2A, LEPR, ADSL, XRCC6, POMP, RNF207,
DOHH, MCM7, CAPNS1, COMT, SYF2, CIAO2A, PDCD10, EIF3I, MEMO1, SCP2, STT3A, ACTR2, SSU72, EIF4EBP1, MSL3, EIF4E, GPATCH1, CNOT7, ALDH3B1, SCN4A, PEX6, RPL37, HELZ, PDK1, LIMS2,
DCN, EIF4E3, MOSPD2, ATP5F1B, DDX39B, VAMP2, SMPD2, CYTH2, DENND11, ATP6V1C1, USP33, TSPAN31, GRK6, RACK1, EXOC6, RHOBTB2, HSPA4, FKBP7, DUSP9, DERL2, C8orf76, SFXN1, ZNFX1, GNMT, EPS8,
ATP6V1E2, ATP13A2, ACYP1, THAP4, SMAD4, PRDM5, ACAA1, CRTC3, KIFAP3, HEYL, RNASET2, PRPF19, RGS14, CTBP2, MSH3, RAB2A, MPC1, PSMC4, GJC1, CYC1, NDUFS2, GATAD2B, IL1B, RHBDF1, MPC2,
ARSA, RPL12, FAM91A1, SMU1, VPS35L, CEP350, POLR2E, POLB, ATP9B, RPL24, ATXN7L1, RAB43, BAG2, CSF1R, SLC2A1, GLCCI1, MRPL38, CPSF1, ST8SIA1, HSD17B4, SLC71A2, XPO4, DMAC2, HRH2, PDRG1
